# SAS

Organism: Homo sapiens
Source: Harmonizome dataset Sanger Dependency Map Cancer Cell Line Proteomics
Set type: cell line
Association: gene-cell line associations by differential expression of genes across cell lines
Measurement: protein expression by mass spectrometry

Higher abundance (98):
- CLDN1 (claudin 1)
- MGME1 (mitochondrial genome maintenance exonuclease 1)
- AJUBA (ajuba LIM protein)
- MAD2L2 (mitotic arrest deficient 2 like 2)
- MCL1 (MCL1 apoptosis regulator, BCL2 family member)
- ACAD11 (acyl-CoA dehydrogenase family member 11)
- CHD1 (chromodomain helicase DNA binding protein 1)
- FAT1 (FAT atypical cadherin 1)
- RNF169 (ring finger protein 169)
- CWF19L1 (CWF19 like cell cycle control factor 1)
- MPI (mannose phosphate isomerase)
- NEUROD1 (neuronal differentiation 1)
- ERI3 (ERI1 exoribonuclease family member 3)
- WDR5 (WD repeat domain 5)
- GOT2 (glutamic-oxaloacetic transaminase 2)
- PCF11 (PCF11 cleavage and polyadenylation factor subunit)
- UXT (ubiquitously expressed prefoldin like chaperone)
- PNPT1 (polyribonucleotide nucleotidyltransferase 1)
- CCDC71L (coiled-coil domain containing 71 like)
- ROCK2 (Rho associated coiled-coil containing protein kinase 2)
- SMARCA5 (SNF2 related chromatin remodeling ATPase 5)
- PHF10 (PHD finger protein 10)
- TIMM22 (translocase of inner mitochondrial membrane 22)
- CDCA7 (cell division cycle associated 7)
- PTCD3 (pentatricopeptide repeat domain 3)
- SLC7A5 (solute carrier family 7 member 5)
- CHMP2B (charged multivesicular body protein 2B)
- PCID2 (PCI domain containing 2)
- RAB35 (RAB35, member RAS oncogene family)
- DPP10 (dipeptidyl peptidase like 10)
- AGK (acylglycerol kinase)
- RALYL (RALY RNA binding protein like)
- NR2C2 (nuclear receptor subfamily 2 group C member 2)
- NRG1 (neuregulin 1)
- MYO1B (myosin IB)
- SNAPC4 (small nuclear RNA activating complex polypeptide 4)
- RASAL2 (RAS protein activator like 2)
- SNF8 (SNF8 subunit of ESCRT-II)
- ARHGAP5 (Rho GTPase activating protein 5)
- STK3 (serine/threonine kinase 3)
- TRIP13 (thyroid hormone receptor interactor 13)
- SLC3A2 (solute carrier family 3 member 2)
- ERCC2 (ERCC excision repair 2, TFIIH core complex helicase subunit)
- BMP2K (BMP2 inducible kinase)
- ATP2A2 (ATPase sarcoplasmic/endoplasmic reticulum Ca2+ transporting 2)
- SLC27A1 (solute carrier family 27 member 1)
- EIF2S3 (eukaryotic translation initiation factor 2 subunit gamma)
- UPF2 (UPF2 regulator of nonsense mediated mRNA decay)
- GTF2H1 (general transcription factor IIH subunit 1)
- BUD31 (BUD31 spliceosome associated protein)
- LRIF1 (ligand dependent nuclear receptor interacting factor 1)
- SRSF9 (serine and arginine rich splicing factor 9)
- FBLL1 (fibrillarin like rRNA 2'-O-methyltransferase 1)
- HACL1 (2-hydroxyacyl-CoA lyase 1)
- DPYSL5 (dihydropyrimidinase like 5)
- PMPCA (peptidase, mitochondrial processing subunit alpha)
- OPA1 (OPA1 mitochondrial dynamin like GTPase)
- EXOSC8 (exosome component 8)
- SUPV3L1 (Suv3 like RNA helicase)
- KNOP1 (lysine rich nucleolar protein 1)
- SIGIRR (single Ig and TIR domain containing)
- MIPEP (mitochondrial intermediate peptidase)
- CXXC5 (CXXC finger protein 5)
- IRF6 (interferon regulatory factor 6)
- DEK (DEK proto-oncogene)
- TCOF1 (treacle ribosome biogenesis factor 1)
- FAM117B (family with sequence similarity 117 member B)
- RIF1 (replication timing regulatory factor 1)
- AHRR (aryl hydrocarbon receptor repressor)
- RABEPK (Rab9 effector protein with kelch motifs)
- MRPS17 (mitochondrial ribosomal protein S17)
- GFM2 (GTP dependent ribosome recycling factor mitochondrial GFM2)
- ZNF316 (zinc finger protein 316)
- HMGA1 (high mobility group AT-hook 1)
- MRPS27 (mitochondrial ribosomal protein S27)
- MTFR1 (mitochondrial fission regulator 1)
- NOVA2 (NOVA alternative splicing regulator 2)
- PMPCB (peptidase, mitochondrial processing subunit beta)
- RABAC1 (Rab acceptor 1)
- AVEN (apoptosis and caspase activation inhibitor)
- TOP1 (DNA topoisomerase I)
- GRK6 (G protein-coupled receptor kinase 6)
- GNL3 (G protein nucleolar 3)
- GHITM (growth hormone inducible transmembrane protein)
- KRAS (KRas proto-oncogene, GTPase)
- NHLRC2 (NHL repeat containing 2)
- SNRPB2 (small nuclear ribonucleoprotein polypeptide B2)
- FAM50A (family with sequence similarity 50 member A)
- RAB21 (RAB21, member RAS oncogene family)
- PAWR (pro-apoptotic WT1 regulator)
- RPUSD3 (RNA pseudouridine synthase D3)
- EXOC5 (exocyst complex component 5)
- RANBP2 (RAN binding protein 2)
- KIR2DS3 (killer cell immunoglobulin like receptor, two Ig domains and short cytoplasmic tail 3)
- MYBL2 (MYB proto-oncogene like 2)
- ZNF148 (zinc finger protein 148)
- PDP1 (pyruvate dehydrogenase phosphatase catalytic subunit 1)
- SUGP1 (SURP and G-patch domain containing 1)

Lower abundance (100):
ALDH5A1, ANXA9, APIP, ASCL3, BDH2, BPTF, C8orf88, CAT, CBR3, CD40, CDC42BPG, CDYL, CEP104, CHD7, CHMP6, CLP1, COL1A1, COMMD2, COPD2, CST6, CTR9, DDI1, DNAJB14, DUSP12, EPS15L1,
ERBB2, FAR1, FAS, FERMT1, FKBP15, GABARAPL2, GALK1, GCLC, GGA3, GLMP, GPATCH11, GPCPD1, HBS1L, HECTD3, HSD17B10, INTS7, KIF13A, KIF7, LMAN2L, LOC100128898, LOC105376559, MANBAL, MEN1, METTL9, MGMT,
MLLT11, MREG, MROH2B, NAGLU, NCOR2, NOP53, ORC5, P3H2, PCBD2, PDXDC1, PDXP, PGK2, PHOX2A, PKN1, PLA2G4A, POLR1A, PRMT7, PSD4, PYGM, QPCTL, RAP1GDS1, RAPGEF2, RPRD1A, RPS6KB1, SASS6,
SEC31B, SEMA3D, SENP1, SERPINA10, SH3BGRL, SLC25A19, STX4, STXBP3, TANC1, TBCC, THUMPD1, TIMM8A, TMEM201, TOM1, TRIM16, TRIM23, TRMT11, UBE4A, UFC1, UTRN, VAMP7, YEATS2, ZNF22, ZNF800, ZPR1

Link: https://cellmodelpassports.sanger.ac.uk/passports/SIDM00351
